Organism: Homo sapiens
Source: Harmonizome dataset Pathway Commons Protein-Protein Interactions
Set type: interacting protein
Association: protein-protein associations from low-throughput or high-throughput protein-protein interaction data
Measurement: association by data aggregation

Genes (51):
TNFRSF1A GRB2 IL2RA MAP3K1 JAK1 BAD KSR1 NSMAF CRADD RIPK1 TRAF2 ELAVL1 PRKCD PRKCZ MAPK10 ANXA7 CTSD SHC1 MAPK8 TRADD RB1 BEX3 IL2RG MADD IL2RB
BAX HNF4A TNFSF10 BIRC3 ASAH1 PRKRA FADD SOS1 MAPK9 CASP8 PIK3CA NR1H2 TNF IL2 JAK3 PTPN11 CASP7 ANXA4 FASLG GAB2 PIK3R1 FAS MAPK3 TNFRSF10B DUSP23
LCK

Gene list: SMPD1
sphingomyelin phosphodiesterase 1, acid lysosomal. The protein encoded by this gene is a lysosomal acid sphingomyelinase that converts sphingomyelin to ceramide. The encoded protein also has phospholipase C activity. Defects in this gene are a cause of Niemann-Pick disease type A (NPA) and Niemann-Pick disease type B (NPB). Multiple transcript variants encoding different isoforms have been identified. [provided by RefSeq, Jul 2010] (NCBI Entrez Gene Database, 6609)
Link: http://www.ncbi.nlm.nih.gov/gene/6609
